Organism: Homo sapiens
Source: Harmonizome dataset HPO Gene-Disease Associations
Set type: phenotype
Association: gene-phenotype associations by mapping disease genes to disease phenotypes
Measurement: association by data aggregation

Genes (100):
- SHH (sonic hedgehog signaling molecule)
- ERCC1 (ERCC excision repair 1, endonuclease non-catalytic subunit)
- OCRL (OCRL inositol polyphosphate-5-phosphatase)
- POMK (protein O-mannose kinase)
- SIX6 (SIX homeobox 6)
- SMAD4 (SMAD family member 4)
- FANCG (FA complementation group G)
- BRIP1 (BRCA1 interacting DNA helicase 1)
- ALX1 (ALX homeobox 1)
- NHS (NHS actin remodeling regulator)
- MKS1 (MKS transition zone complex subunit 1)
- FREM1 (FRAS1 related extracellular matrix 1)
- PIEZO2 (piezo type mechanosensitive ion channel component 2)
- TBC1D20 (TBC1 domain family member 20)
- SEMA3E (semaphorin 3E)
- WNT3 (Wnt family member 3)
- RAB18 (RAB18, member RAS oncogene family)
- GRIP1 (glutamate receptor interacting protein 1)
- HMGB3 (high mobility group box 3)
- FRAS1 (Fraser extracellular matrix complex subunit 1)
- PQBP1 (polyglutamine binding protein 1)
- ERCC2 (ERCC excision repair 2, TFIIH core complex helicase subunit)
- PORCN (porcupine O-acyltransferase)
- PXDN (peroxidasin)
- TBX15 (T-box transcription factor 15)
- TMEM237 (transmembrane protein 237)
- TENM3 (teneurin transmembrane protein 3)
- RAB3GAP1 (RAB3 GTPase activating protein catalytic subunit 1)
- ESCO2 (establishment of sister chromatid cohesion N-acetyltransferase 2)
- TUBB (tubulin beta class I)
- TMEM216 (transmembrane protein 216)
- ARHGAP31 (Rho GTPase activating protein 31)
- DPYD (dihydropyrimidine dehydrogenase)
- FOXL2 (forkhead box L2)
- HMX1 (H6 family homeobox 1)
- PTCH2 (patched 2)
- FKRP (fukutin related protein)
- PDE6D (phosphodiesterase 6D)
- NDP (norrin cystine knot growth factor NDP)
- SLC38A8 (solute carrier family 38 member 8)
- TCOF1 (treacle ribosome biogenesis factor 1)
- EBP (EBP cholestenol delta-isomerase)
- PHGDH (phosphoglycerate dehydrogenase)
- RECQL4 (RecQ like helicase 4)
- RAB3GAP2 (RAB3 GTPase activating non-catalytic protein subunit 2)
- SALL4 (spalt like transcription factor 4)
- GDF3 (growth differentiation factor 3)
- BEST1 (bestrophin 1)
- TUBGCP6 (tubulin gamma complex component 6)
- HDAC6 (histone deacetylase 6)
- RAX (retina and anterior neural fold homeobox)
- SOX2 (SRY-box transcription factor 2)
- FKTN (fukutin)
- FANCE (FA complementation group E)
- FANCA (FA complementation group A)
- YAP1 (Yes1 associated transcriptional regulator)
- PIK3CA (phosphatidylinositol-4,5-bisphosphate 3-kinase catalytic subunit alpha)
- RIPK4 (receptor interacting serine/threonine kinase 4)
- BCOR (BCL6 corepressor)
- CRPPA (CDP-L-ribitol pyrophosphorylase A)
- IKBKG (inhibitor of nuclear factor kappa B kinase regulatory subunit gamma)
- POMGNT1 (protein O-linked mannose N-acetylglucosaminyltransferase 1 (beta 1,2-))
- FOXE3 (forkhead box E3)
- NAA10 (N-alpha-acetyltransferase 10, NatA catalytic subunit)
- TFAP2A (transcription factor AP-2 alpha)
- CRYAA (crystallin alpha A)
- LRP5 (LDL receptor related protein 5)
- RARB (retinoic acid receptor beta)
- GDF6 (growth differentiation factor 6)
- ABCB6 (ATP binding cassette subfamily B member 6 (LAN blood group))
- PTCH1 (patched 1)
- GLI3 (GLI family zinc finger 3)
- FREM2 (FRAS1 related extracellular matrix 2)
- B3GALNT2 (beta-1,3-N-acetylgalactosaminyltransferase 2)
- CHD7 (chromodomain helicase DNA binding protein 7)
- BMP4 (bone morphogenetic protein 4)
- MFRP (membrane frizzled-related protein)
- GJA1 (gap junction protein alpha 1)
- DOCK6 (dedicator of cytokinesis 6)
- FAM111A (FAM111 trypsin like peptidase A)
- RPGRIP1L (RPGRIP1 like)
- ERCC6 (ERCC excision repair 6, chromatin remodeling factor)
- VSX2 (visual system homeobox 2)
- PAX2 (paired box 2)
- FANCD2 (FA complementation group D2)
- FANCC (FA complementation group C)
- POMGNT2 (protein O-linked mannose N-acetylglucosaminyltransferase 2 (beta 1,4-))
- SUFU (SUFU negative regulator of hedgehog signaling)
- ATOH7 (atonal bHLH transcription factor 7)
- RBBP8 (RB binding protein 8, endonuclease)
- ALX3 (ALX homeobox 3)
- GLI2 (GLI family zinc finger 2)
- HCCS (holocytochrome c synthase)
- POMT1 (protein O-mannosyltransferase 1)
- HYLS1 (HYLS1 centriolar and ciliogenesis associated)
- SMOC1 (SPARC related modular calcium binding 1)
- SIX3 (SIX homeobox 3)
- ERCC3 (ERCC excision repair 3, TFIIH core complex helicase subunit)
- POMT2 (protein O-mannosyltransferase 2)
- STRA6 (signaling receptor and transporter of retinol STRA6)

Gene list: microphthalmos
Link: http://compbio.charite.de/hpoweb/showterm?id=HP:0000568
